microRNA set: exosome
Species: Homo sapiens
Database: miEAA, miRandola mature

microRNAs (411):
hsa-let-7a-3p, hsa-let-7a-5p, hsa-let-7b-3p, hsa-let-7b-5p, hsa-let-7c-3p, hsa-let-7c-5p, hsa-let-7d-3p, hsa-let-7d-5p, hsa-let-7e-5p, hsa-let-7f-5p, hsa-let-7g-5p, hsa-let-7i-3p, hsa-let-7i-5p, hsa-miR-100-5p, hsa-miR-101-3p, hsa-miR-103a-3p, hsa-miR-103b, hsa-miR-105-5p, hsa-miR-106a-3p, hsa-miR-106a-5p, hsa-miR-106b-5p, hsa-miR-107, hsa-miR-10a-3p, hsa-miR-10a-5p, hsa-miR-10b-3p,
hsa-miR-10b-5p, hsa-miR-1180-3p, hsa-miR-122-5p, hsa-miR-1224-5p, hsa-miR-1225-5p, hsa-miR-1226-5p, hsa-miR-1236-3p, hsa-miR-124-3p, hsa-miR-1246, hsa-miR-125a-3p, hsa-miR-125a-5p, hsa-miR-125b-1-3p, hsa-miR-125b-2-3p, hsa-miR-125b-5p, hsa-miR-126-3p, hsa-miR-126-5p, hsa-miR-1268a, hsa-miR-127-3p, hsa-miR-1275, hsa-miR-128-3p, hsa-miR-129-5p, hsa-miR-1290, hsa-miR-1305, hsa-miR-1307-5p, hsa-miR-130a-3p,
hsa-miR-130b-3p, hsa-miR-132-3p, hsa-miR-132-5p, hsa-miR-133a-3p, hsa-miR-133b, hsa-miR-134-5p, hsa-miR-135a-3p, hsa-miR-135a-5p, hsa-miR-135b-5p, hsa-miR-136-5p, hsa-miR-137-3p, hsa-miR-138-2-3p, hsa-miR-138-5p, hsa-miR-139-3p, hsa-miR-139-5p, hsa-miR-140-3p, hsa-miR-140-5p, hsa-miR-141-3p, hsa-miR-141-5p, hsa-miR-142-3p, hsa-miR-142-5p, hsa-miR-145-5p, hsa-miR-1469, hsa-miR-146a-5p, hsa-miR-146b-5p,
hsa-miR-147a, hsa-miR-148a-3p, hsa-miR-148a-5p, hsa-miR-148b-3p, hsa-miR-149-3p, hsa-miR-149-5p, hsa-miR-150-3p, hsa-miR-150-5p, hsa-miR-151a-3p, hsa-miR-151a-5p, hsa-miR-152-3p, hsa-miR-153-3p, hsa-miR-155-5p, hsa-miR-15a-3p, hsa-miR-15a-5p, hsa-miR-15b-3p, hsa-miR-15b-5p, hsa-miR-16-2-3p, hsa-miR-16-5p, hsa-miR-17-3p, hsa-miR-17-5p, hsa-miR-181a-2-3p, hsa-miR-181a-3p, hsa-miR-181a-5p, hsa-miR-181b-5p,
hsa-miR-181c-3p, hsa-miR-181c-5p, hsa-miR-181d-5p, hsa-miR-182-3p, hsa-miR-182-5p, hsa-miR-183-5p, hsa-miR-184, hsa-miR-185-5p, hsa-miR-186-5p, hsa-miR-187-3p, hsa-miR-188-3p, hsa-miR-188-5p, hsa-miR-18a-5p, hsa-miR-18b-5p, hsa-miR-1908-5p, hsa-miR-190a-5p, hsa-miR-191-5p, hsa-miR-192-5p, hsa-miR-193a-3p, hsa-miR-193a-5p, hsa-miR-193b-3p, hsa-miR-193b-5p, hsa-miR-194-5p, hsa-miR-195-5p, hsa-miR-196a-5p,
hsa-miR-196b-5p, hsa-miR-197-3p, hsa-miR-198, hsa-miR-199a-3p, hsa-miR-199b-5p, hsa-miR-19a-3p, hsa-miR-19b-1-5p, hsa-miR-19b-3p, hsa-miR-200a-3p, hsa-miR-200a-5p, hsa-miR-200b-3p, hsa-miR-200b-5p, hsa-miR-200c-3p, hsa-miR-202-3p, hsa-miR-203a-3p, hsa-miR-204-3p, hsa-miR-205-5p, hsa-miR-206, hsa-miR-20a-3p, hsa-miR-20a-5p, hsa-miR-20b-5p, hsa-miR-21-3p, hsa-miR-21-5p, hsa-miR-210-3p, hsa-miR-2110,
hsa-miR-212-3p, hsa-miR-214-3p, hsa-miR-218-5p, hsa-miR-219a-5p, hsa-miR-22-3p, hsa-miR-22-5p, hsa-miR-221-3p, hsa-miR-221-5p, hsa-miR-222-3p, hsa-miR-223-3p, hsa-miR-223-5p, hsa-miR-224-5p, hsa-miR-2278, hsa-miR-23a-3p, hsa-miR-23a-5p, hsa-miR-23b-3p, hsa-miR-24-3p, hsa-miR-25-3p, hsa-miR-26a-5p, hsa-miR-26b-5p, hsa-miR-27a-3p, hsa-miR-27a-5p, hsa-miR-27b-3p, hsa-miR-27b-5p, hsa-miR-28-3p,
hsa-miR-28-5p, hsa-miR-296-5p, hsa-miR-29a-3p, hsa-miR-29b-3p, hsa-miR-29c-3p, hsa-miR-29c-5p, hsa-miR-301a-3p, hsa-miR-301b-3p, hsa-miR-302a-3p, hsa-miR-302b-3p, hsa-miR-3065-5p, hsa-miR-30a-3p, hsa-miR-30a-5p, hsa-miR-30b-5p, hsa-miR-30c-2-3p, hsa-miR-30c-5p, hsa-miR-30d-3p, hsa-miR-30d-5p, hsa-miR-30e-3p, hsa-miR-30e-5p, hsa-miR-31-3p, hsa-miR-31-5p, hsa-miR-3184-3p, hsa-miR-32-5p, hsa-miR-320a-3p,
hsa-miR-320b, hsa-miR-320c, hsa-miR-320d, hsa-miR-323b-5p, hsa-miR-324-3p, hsa-miR-324-5p, hsa-miR-326, hsa-miR-328-3p, hsa-miR-330-3p, hsa-miR-331-3p, hsa-miR-335-5p, hsa-miR-338-3p, hsa-miR-339-3p, hsa-miR-339-5p, hsa-miR-33a-5p, hsa-miR-33b-5p, hsa-miR-340-3p, hsa-miR-340-5p, hsa-miR-342-3p, hsa-miR-342-5p, hsa-miR-345-5p, hsa-miR-346, hsa-miR-34a-5p, hsa-miR-34b-5p, hsa-miR-361-3p,
hsa-miR-361-5p, hsa-miR-362-3p, hsa-miR-362-5p, hsa-miR-363-3p, hsa-miR-365a-3p, hsa-miR-365b-3p, hsa-miR-369-3p, hsa-miR-370-3p, hsa-miR-371a-3p, hsa-miR-373-3p, hsa-miR-373-5p, hsa-miR-374a-3p, hsa-miR-374a-5p, hsa-miR-374b-5p, hsa-miR-374c-3p, hsa-miR-375-3p, hsa-miR-376a-3p, hsa-miR-378a-3p, hsa-miR-378a-5p, hsa-miR-378c, hsa-miR-379-3p, hsa-miR-379-5p, hsa-miR-382-5p, hsa-miR-421, hsa-miR-422a,
hsa-miR-423-3p, hsa-miR-423-5p, hsa-miR-424-3p, hsa-miR-424-5p, hsa-miR-425-3p, hsa-miR-425-5p, hsa-miR-429, hsa-miR-431-3p, hsa-miR-432-5p, hsa-miR-433-3p, hsa-miR-4497, hsa-miR-449a, hsa-miR-450a-5p, hsa-miR-451a, hsa-miR-452-5p, hsa-miR-454-3p, hsa-miR-454-5p, hsa-miR-455-3p, hsa-miR-4763-5p, hsa-miR-483-3p, hsa-miR-483-5p, hsa-miR-484, hsa-miR-485-5p, hsa-miR-486-5p, hsa-miR-487b-3p,
hsa-miR-489-3p, hsa-miR-490-5p, hsa-miR-491-3p, hsa-miR-491-5p, hsa-miR-492, hsa-miR-494-3p, hsa-miR-498-5p, hsa-miR-500a-3p, hsa-miR-500a-5p, hsa-miR-501-3p, hsa-miR-501-5p, hsa-miR-502-3p, hsa-miR-502-5p, hsa-miR-503-5p, hsa-miR-505-3p, hsa-miR-510-5p, hsa-miR-512-3p, hsa-miR-513a-3p, hsa-miR-513a-5p, hsa-miR-513b-5p, hsa-miR-513c-5p, hsa-miR-516b-5p, hsa-miR-517c-3p, hsa-miR-518c-5p, hsa-miR-518d-3p,
hsa-miR-518e-5p, hsa-miR-518f-3p, hsa-miR-519b-3p, hsa-miR-520b-3p, hsa-miR-520e-3p, hsa-miR-521, hsa-miR-522-3p, hsa-miR-526a-5p, hsa-miR-527, hsa-miR-532-3p, hsa-miR-532-5p, hsa-miR-542-3p, hsa-miR-542-5p, hsa-miR-548a-5p, hsa-miR-548c-5p, hsa-miR-548d-5p, hsa-miR-550a-3p, hsa-miR-550a-5p, hsa-miR-551b-3p, hsa-miR-557, hsa-miR-564, hsa-miR-571, hsa-miR-572, hsa-miR-574-3p, hsa-miR-574-5p,
hsa-miR-575, hsa-miR-577, hsa-miR-578, hsa-miR-582-3p, hsa-miR-582-5p, hsa-miR-583, hsa-miR-584-5p, hsa-miR-585-3p, hsa-miR-590-5p, hsa-miR-593-3p, hsa-miR-595, hsa-miR-598-3p, hsa-miR-601, hsa-miR-603, hsa-miR-608, hsa-miR-609, hsa-miR-610, hsa-miR-612, hsa-miR-615-3p, hsa-miR-616-5p, hsa-miR-617, hsa-miR-619-3p, hsa-miR-621, hsa-miR-622, hsa-miR-624-5p,
hsa-miR-625-3p, hsa-miR-625-5p, hsa-miR-628-3p, hsa-miR-628-5p, hsa-miR-629-5p, hsa-miR-630, hsa-miR-631, hsa-miR-632, hsa-miR-634, hsa-miR-637, hsa-miR-638, hsa-miR-642a-5p, hsa-miR-643, hsa-miR-645, hsa-miR-647, hsa-miR-649, hsa-miR-652-3p, hsa-miR-654-5p, hsa-miR-658, hsa-miR-660-5p, hsa-miR-662, hsa-miR-663a, hsa-miR-664a-3p, hsa-miR-664a-5p, hsa-miR-668-3p,
hsa-miR-671-5p, hsa-miR-7-1-3p, hsa-miR-7-5p, hsa-miR-708-5p, hsa-miR-744-3p, hsa-miR-744-5p, hsa-miR-760, hsa-miR-765, hsa-miR-766-3p, hsa-miR-769-3p, hsa-miR-769-5p, hsa-miR-770-5p, hsa-miR-874-3p, hsa-miR-877-5p, hsa-miR-885-5p, hsa-miR-887-3p, hsa-miR-888-3p, hsa-miR-891a-5p, hsa-miR-892b, hsa-miR-9-3p, hsa-miR-9-5p, hsa-miR-921, hsa-miR-92a-3p, hsa-miR-92b-3p, hsa-miR-93-3p,
hsa-miR-93-5p, hsa-miR-934, hsa-miR-936, hsa-miR-939-5p, hsa-miR-940, hsa-miR-95-3p, hsa-miR-96-5p, hsa-miR-98-5p, hsa-miR-99a-5p, hsa-miR-99b-3p, hsa-miR-99b-5p
